# amylin receptor 3 signaling pathway

Organism: Bos taurus
Source: Gene Ontology annotations
Aspect: biological process
Evidence codes: IEA electronic annotation

The series of molecular signals initiated by an extracellular amylin, or another ligand, combining with an amylin receptor 3 (AMY3), a G protein-coupled receptor complex, on the surface of the target cell. The AMY3 signaling pathway can also be initiated by the amyloid-beta complex. AMY3 signaling results in increased import of calcium ions into the cytosol across plasma membrane, increased phosphorylation of ERK1/2, Act, and a PKA regulatory subunit II, as well as increased expression of cFos.

Genes annotated directly (1):
- RAMP3 (receptor activity modifying protein 3): involved in, IEA

Identifier: GO:0150061
Synonyms: AMY3 signaling pathway
Parent terms: is a amylin receptor signaling pathway
